# regulation of sodium ion transport (GO:0002028)

Organism: Homo sapiens
Source: miEAA, GO Annotations indirect mature

microRNAs (416):
hsa-miR-6778-3p, hsa-miR-4796-3p, hsa-miR-7849-3p, hsa-miR-26b-5p, hsa-miR-335-5p, hsa-miR-372-3p, hsa-miR-548ae-5p, hsa-miR-34c-3p, hsa-let-7b-5p, hsa-miR-496, hsa-miR-3609, hsa-miR-548f-3p, hsa-miR-5586-3p, hsa-miR-1227-5p, hsa-miR-7157-5p, hsa-miR-552-5p, hsa-miR-33a-5p, hsa-miR-4677-3p, hsa-miR-877-3p, hsa-miR-130a-3p, hsa-miR-5692a, hsa-miR-3529-3p, hsa-miR-1200, hsa-miR-3685, hsa-miR-4311,
hsa-miR-106a-5p, hsa-miR-4682, hsa-miR-1266-3p, hsa-miR-5100, hsa-miR-3167, hsa-miR-3622a-5p, hsa-miR-4267, hsa-miR-4770, hsa-miR-331-3p, hsa-miR-6129, hsa-miR-668-3p, hsa-miR-3942-3p, hsa-miR-301a-3p, hsa-miR-4303, hsa-miR-4444, hsa-miR-3944-5p, hsa-miR-424-5p, hsa-miR-198, hsa-miR-483-3p, hsa-miR-5004-3p, hsa-miR-520g-3p, hsa-miR-6762-5p, hsa-miR-6755-3p, hsa-miR-548ah-5p, hsa-miR-4448,
hsa-miR-3975, hsa-miR-548w, hsa-miR-19a-3p, hsa-miR-1297, hsa-miR-28-5p, hsa-miR-1255b-5p, hsa-miR-146a-5p, hsa-miR-3619-5p, hsa-miR-6509-3p, hsa-miR-4260, hsa-miR-548ab, hsa-miR-6076, hsa-miR-548o-5p, hsa-miR-4708-5p, hsa-miR-548as-5p, hsa-miR-3942-5p, hsa-miR-8085, hsa-miR-6777-5p, hsa-miR-219a-1-3p, hsa-miR-548bb-5p, hsa-miR-6845-5p, hsa-miR-548az-3p, hsa-miR-1237-5p, hsa-miR-4742-5p, hsa-miR-7850-5p,
hsa-miR-99a-5p, hsa-miR-29b-3p, hsa-miR-6744-5p, hsa-miR-373-3p, hsa-miR-2277-5p, hsa-miR-16-5p, hsa-miR-3976, hsa-miR-590-3p, hsa-miR-27b-3p, hsa-miR-3934-5p, hsa-miR-181a-2-3p, hsa-miR-574-5p, hsa-miR-764, hsa-miR-183-5p, hsa-miR-196a-5p, hsa-miR-125b-5p, hsa-miR-302c-3p, hsa-let-7a-3p, hsa-miR-6807-5p, hsa-miR-876-5p, hsa-miR-129-5p, hsa-miR-4775, hsa-miR-4774-5p, hsa-miR-579-3p, hsa-miR-136-5p,
hsa-miR-640, hsa-miR-4464, hsa-miR-548j-5p, hsa-miR-155-5p, hsa-miR-4310, hsa-miR-134-3p, hsa-miR-6133, hsa-miR-6776-3p, hsa-miR-1976, hsa-miR-128-2-5p, hsa-miR-3174, hsa-miR-302a-5p, hsa-miR-192-5p, hsa-miR-4697-5p, hsa-miR-3195, hsa-miR-32-5p, hsa-miR-4669, hsa-miR-8063, hsa-miR-6782-3p, hsa-miR-1539, hsa-miR-4768-5p, hsa-miR-6846-5p, hsa-miR-28-3p, hsa-miR-130b-5p, hsa-miR-3921,
hsa-miR-24-1-5p, hsa-miR-6127, hsa-miR-548aq-5p, hsa-miR-146b-3p, hsa-miR-141-5p, hsa-miR-149-5p, hsa-miR-6884-5p, hsa-miR-5692b, hsa-miR-301b-3p, hsa-miR-873-5p, hsa-miR-6772-3p, hsa-miR-218-1-3p, hsa-miR-4666a-3p, hsa-miR-186-3p, hsa-miR-5591-3p, hsa-miR-106b-5p, hsa-miR-370-5p, hsa-miR-199a-5p, hsa-miR-3939, hsa-miR-215-5p, hsa-miR-6840-3p, hsa-miR-548a-3p, hsa-miR-152-3p, hsa-miR-6880-3p, hsa-miR-29a-3p,
hsa-miR-7855-5p, hsa-miR-1228-3p, hsa-miR-6781-3p, hsa-miR-2467-5p, hsa-miR-454-3p, hsa-miR-648, hsa-miR-6884-3p, hsa-miR-6720-5p, hsa-miR-4746-3p, hsa-miR-5699-5p, hsa-miR-4324, hsa-miR-944, hsa-miR-4468, hsa-miR-6506-5p, hsa-miR-8485, hsa-miR-598-3p, hsa-miR-519b-3p, hsa-miR-4510, hsa-miR-606, hsa-miR-432-3p, hsa-miR-548d-5p, hsa-miR-616-3p, hsa-miR-143-3p, hsa-miR-1199-5p, hsa-miR-6856-5p,
hsa-miR-34a-5p, hsa-miR-559, hsa-miR-6849-3p, hsa-miR-548h-5p, hsa-miR-519a-3p, hsa-miR-515-5p, hsa-miR-107, hsa-miR-7-2-3p, hsa-miR-93-3p, hsa-miR-644a, hsa-miR-506-3p, hsa-miR-1277-5p, hsa-miR-548ap-5p, hsa-miR-4801, hsa-miR-34b-3p, hsa-miR-1289, hsa-miR-302b-3p, hsa-miR-520h, hsa-miR-7-1-3p, hsa-miR-548e-3p, hsa-miR-761, hsa-miR-6873-5p, hsa-miR-148b-3p, hsa-miR-23b-3p, hsa-miR-152-5p,
hsa-miR-302a-3p, hsa-miR-95-5p, hsa-miR-93-5p, hsa-miR-92a-3p, hsa-miR-9-5p, hsa-miR-4490, hsa-miR-19b-3p, hsa-miR-519e-5p, hsa-miR-324-5p, hsa-miR-384, hsa-miR-4465, hsa-miR-520b-3p, hsa-miR-4529-5p, hsa-miR-3175, hsa-miR-6877-3p, hsa-miR-583, hsa-miR-4710, hsa-miR-4295, hsa-miR-4652-3p, hsa-miR-301b-5p, hsa-miR-4693-3p, hsa-miR-484, hsa-miR-3124-3p, hsa-miR-4312, hsa-miR-302d-5p,
hsa-miR-548a-5p, hsa-miR-5702, hsa-miR-30d-5p, hsa-miR-4269, hsa-miR-548b-5p, hsa-miR-4305, hsa-miR-147a, hsa-miR-520f-3p, hsa-miR-6768-5p, hsa-miR-1185-2-3p, hsa-miR-29c-3p, hsa-miR-214-3p, hsa-miR-4488, hsa-miR-30d-3p, hsa-miR-6797-3p, hsa-miR-636, hsa-miR-130b-3p, hsa-miR-548i, hsa-miR-30e-3p, hsa-miR-4795-3p, hsa-miR-6819-3p, hsa-miR-6764-3p, hsa-miR-6824-3p, hsa-miR-4514, hsa-miR-5192,
hsa-miR-520e-3p, hsa-miR-103a-3p, hsa-miR-586, hsa-miR-150-5p, hsa-miR-526b-3p, hsa-miR-2114-3p, hsa-miR-18a-5p, hsa-miR-5089-5p, hsa-miR-9-3p, hsa-miR-126-5p, hsa-miR-5696, hsa-miR-3074-3p, hsa-miR-302e, hsa-miR-4696, hsa-miR-4731-3p, hsa-miR-520d-3p, hsa-let-7f-2-3p, hsa-miR-300, hsa-miR-6848-5p, hsa-miR-4706, hsa-miR-381-3p, hsa-miR-5007-3p, hsa-miR-2682-3p, hsa-miR-6833-3p, hsa-miR-6823-3p,
hsa-miR-378a-5p, hsa-let-7b-3p, hsa-miR-3911, hsa-miR-4729, hsa-miR-34a-3p, hsa-miR-548ar-3p, hsa-miR-197-3p, hsa-miR-6821-3p, hsa-miR-5582-3p, hsa-miR-3188, hsa-miR-216b-5p, hsa-miR-6889-5p, hsa-miR-155-3p, hsa-miR-544b, hsa-miR-153-5p, hsa-miR-519d-3p, hsa-miR-15a-5p, hsa-miR-6512-3p, hsa-miR-378a-3p, hsa-miR-302d-3p, hsa-miR-302b-5p, hsa-miR-6130, hsa-miR-3620-3p, hsa-miR-510-5p, hsa-miR-4789-5p,
hsa-miR-301a-5p, hsa-miR-548y, hsa-miR-21-5p, hsa-miR-3191-5p, hsa-miR-6753-5p, hsa-miR-548ay-5p, hsa-miR-17-5p, hsa-miR-5697, hsa-miR-302f, hsa-miR-660-5p, hsa-miR-4676-3p, hsa-miR-6758-5p, hsa-miR-520a-3p, hsa-miR-106b-3p, hsa-miR-1245b-3p, hsa-miR-6838-5p, hsa-miR-32-3p, hsa-miR-1324, hsa-miR-4653-5p, hsa-miR-33b-5p, hsa-let-7a-5p, hsa-miR-519c-3p, hsa-miR-4268, hsa-miR-146a-3p, hsa-miR-4272,
hsa-miR-1290, hsa-miR-6875-3p, hsa-miR-6790-3p, hsa-miR-10b-3p, hsa-miR-6780a-3p, hsa-miR-5692c, hsa-miR-3666, hsa-miR-1250-3p, hsa-miR-5087, hsa-miR-30a-3p, hsa-miR-452-5p, hsa-miR-520c-3p, hsa-miR-4753-3p, hsa-miR-92b-3p, hsa-miR-6750-3p, hsa-miR-3160-5p, hsa-miR-6731-5p, hsa-miR-195-5p, hsa-miR-4743-3p, hsa-miR-664b-3p, hsa-miR-4699-3p, hsa-miR-486-3p, hsa-miR-101-3p, hsa-miR-125a-3p, hsa-miR-423-3p,
hsa-miR-614, hsa-miR-6809-3p, hsa-miR-6088, hsa-miR-3657, hsa-miR-128-1-5p, hsa-let-7f-1-3p, hsa-miR-1255a, hsa-miR-1911-3p, hsa-miR-205-5p, hsa-miR-1279, hsa-miR-7156-3p, hsa-miR-18a-3p, hsa-miR-20a-5p, hsa-miR-193b-3p, hsa-miR-26a-5p, hsa-miR-2113, hsa-miR-548ar-5p, hsa-miR-142-3p, hsa-miR-27a-3p, hsa-miR-1185-1-3p, hsa-miR-4748, hsa-miR-6793-3p, hsa-miR-548c-5p, hsa-miR-15b-5p, hsa-miR-4703-5p,
hsa-miR-330-3p, hsa-miR-1276, hsa-miR-550a-5p, hsa-miR-548ak, hsa-miR-4639-5p, hsa-miR-320a-3p, hsa-miR-4323, hsa-miR-6715b-5p, hsa-miR-892c-3p, hsa-miR-615-3p, hsa-miR-4479, hsa-miR-1250-5p, hsa-miR-485-5p, hsa-miR-6867-5p, hsa-miR-144-3p, hsa-miR-4477a, hsa-miR-6760-5p, hsa-miR-548ad-5p, hsa-miR-619-5p, hsa-miR-4524b-3p, hsa-miR-7114-5p, hsa-miR-4700-3p, hsa-miR-548au-5p, hsa-miR-4692, hsa-miR-20b-5p,
hsa-miR-497-5p, hsa-miR-6865-3p, hsa-miR-5572, hsa-miR-3692-3p, hsa-miR-148a-3p, hsa-miR-450a-2-3p, hsa-miR-186-5p, hsa-miR-6751-3p, hsa-miR-4749-5p, hsa-miR-627-3p, hsa-miR-340-5p, hsa-miR-6165, hsa-miR-571, hsa-miR-6858-3p, hsa-miR-548am-5p, hsa-miR-98-3p
